positive regulation of ERK5 cascade
Bos taurus, Gene Ontology annotations

Any process that activates or increases the frequency, rate or extent of signal transduction mediated by the ERK5 cascade.

Identifier: GO:0070378
Synonyms: positive regulation of BMK cascade; positive regulation of BMK signaling pathway; positive regulation of BMK signalling pathway; positive regulation of BMK1 cascade; positive regulation of ERK5 signaling pathway; positive regulation of MAPK7 cascade
Parent terms: is a positive regulation of MAPK cascade; is a regulation of ERK5 cascade
Regulates: positively regulates ERK5 cascade
Aspect: biological process
Evidence codes: IBA biological aspect of ancestor; IEA electronic annotation

Genes annotated directly (1):
- ALKAL2 (ALK and LTK ligand 2): involved in, IBA; IEA
